# Locally Advanced Breast Cancer

Organism: Homo sapiens
Source: Harmonizome dataset DisGeNET Gene-Disease Associations
Set type: disease
Association: gene-disease associations curated from genetic association studies
Measurement: genetic association by data aggregation from genome-wide association and other genetic association studies

Genes (67):
CCN6, BBC3, EGF, SLC22A3, ITK, NEU1, BCL2, HPGDS, ASCC1, VEGFA, PTEN, MAP1LC3B, NFKB1, XK, RMDN3, TOP2A, MAGEA4, SPINT1, TP53, CD40, ABCC3, REST, SYBU, CASP3, MVP,
GSTP1, MLH1, DHCR24, ATM, ABCC1, CDKN1B, KRT19, CYP19A1, WIF1, ABCB1, PGR, BAG1, CA9, ERBB2, ESR1, CXXC5, NLRP1, ST14, PTPRA, FANCC, GSTM1, RPSA, RMDN1, NRP1, MIB1,
GHR, EZH2, CTNNB1, SMUG1, TBC1D9, CCL5, NEURL1, IL18, EGFR, CXCR4, RMDN2, GSTT1, ARHGEF7, CD274, SKP2, ADRB2, LRP1

Link: https://www.disgenet.org/browser/0/1/0/C3495949
